Abnormal circulating vitamin A concentration
Homo sapiens, Human Phenotype Ontology gene annotations

Concentration of vitamin A in the blood circulation outside limits of normal.

Identifier: HP:0008372
Parent terms: is a Abnormal circulating vitamin concentration
Child terms with annotated genes: Reduced circulating vitamin A concentration (16)

Genes with this phenotype in their diseases (1):
- CYP7A1 (cytochrome P450 family 7 subfamily A member 1): Hypercholesterolemia due to cholesterol 7alpha-hydroxylase deficiency (ORPHA:209902, frequent)

Further genes annotated to more specific terms (16):
APOB, BCO1, DNAJC21, DZIP1L, EFL1, FARSB, FOCAD, GBA2, GPR35, MST1, MTTP, PKHD1, SBDS, SEMA4D, SLC51B, TCF4
